Organism: Caenorhabditis elegans
Source: WormEnrichr library Phenotypes WormBase 2018
Set type: genes associated with a phenotype

Genes (14):
- ifb-1 (Intermediate filament protein ifb-1)
- let-805 (Fibronectin type-III domain-containing protein;SHOCT domain-containing protein)
- math-33 (Ubiquitin carboxyl-terminal hydrolase 7)
- imp-2 (Intramembrane protease 2)
- crt-1 (Calreticulin)
- pig-1 (Maternal embryonic leucine zipper kinase)
- eel-1 (HECT-type E3 ubiquitin transferase)
- unc-52 (Basement membrane proteoglycan;Basement membrane-specific heparan sulfate proteoglycan core protein;Ig-like domain-containing protein)
- sma-1 (Spectrin beta chain)
- pak-1 (Serine/threonine-protein kinase pak-1)
- egl-27 (Egg-laying defective protein 27;GATA-type domain-containing protein)
- pax-3 (Paired box protein 3 homolog)
- ifa-3 (Intermediate filament protein ifa-3)
- spon-1 (Spondin-1)

Set: muscle detached WBPhenotype:0000475
